# regulation of opsin-mediated signaling pathway

Organism: Bos taurus
Source: Gene Ontology annotations
Aspect: biological process
Evidence codes: IEA electronic annotation; ISS sequence or structural similarity

Any process that modulates the frequency, rate or extent of opsin-mediated signaling.

Genes annotated directly (2):
- GUCY2D (guanylate cyclase 2D, retinal): involved in, IEA
- GRK1 (G protein-coupled receptor kinase 1): involved in, IEA; ISS

Further genes annotated to more specific terms (3):
SAG GRK7 ARR3

Identifier: GO:0022400
Synonyms: regulation of rhodopsin mediated signaling pathway; regulation of rhodopsin mediated signalling
Parent terms: is a regulation of G protein-coupled receptor signaling pathway; is a regulation of response to external stimulus
Regulates: regulates G protein-coupled opsin signaling pathway
Child terms with annotated genes: negative regulation of opsin-mediated signaling pathway (4)
